Relations of Homo sapiens IKZF3 in curated interaction databases, through Pathway Commons

IKZF3 interacts with ABLIM3 (IntAct/BioGRID) [PMID 25416956, 31515488, 32296183]; ACIN1 (BioGRID) [PMID 35583604]; ACTG1 (BioGRID) [PMID 35583604]; ACTL6A (BioGRID) [PMID 35583604]; AIRIM (IntAct/BioGRID) [PMID 25416956, 32296183]; AKAP10 (BioGRID) [PMID 26871637]; AKAP9 (IntAct/BioGRID) [PMID 25416956, 31515488]; ALB (BioGRID) [PMID 35583604]; ANKS1A (BioGRID) [PMID 32296183]; AQP1 (IntAct/BioGRID) [PMID 25416956, 32296183]; ARHGEF6 (IntAct) [PMID 32296183]; ARMC7 (IntAct/BioGRID) [PMID 25416956, 27107012, 31515488, 32296183]; ARMC8 (BioGRID) [PMID 26186194]; ARNT2 (IntAct/BioGRID) [PMID 24722188]; ATG16L1 (BioGRID) [PMID 30196744]; ATP6V0D1 (IntAct/BioGRID) [PMID 27107012]; ATP6V0D2 (IntAct/BioGRID) [PMID 32296183]; ATPAF2 (IntAct/BioGRID) [PMID 21516116, 25416956, 25910212, 32296183]; ATXN7L2 (BioGRID) [PMID 32296183]; BCAS2 (IntAct/BioGRID) [PMID 25416956, 31515488]; BCL2L1 (BioGRID/HPRD) [PMID 11714801]; BLK (IntAct/BioGRID) [PMID 32296183]; BLZF1 (IntAct/BioGRID) [PMID 32296183]; BUB3 (BioGRID) [PMID 35583604]; BYSL (IntAct/BioGRID) [PMID 32296183].
IKZF3 interacts with C2CD6 (IntAct/BioGRID) [PMID 32296183]; CABP4 (IntAct/BioGRID) [PMID 27107012]; CABP5 (IntAct/BioGRID) [PMID 25416956, 32296183]; CACNA1C (BioGRID) [PMID 35583604]; CARD9 (IntAct/BioGRID) [PMID 32296183]; CATSPER1 (IntAct/BioGRID) [PMID 32296183]; CBFB (BioGRID) [PMID 30760870, 35583604]; CBX3 (BioGRID) [PMID 35583604]; CCDC102B (IntAct/BioGRID) [PMID 32296183]; CCDC187 (BioGRID) [PMID 32296183]; CCDC24 (IntAct/BioGRID) [PMID 32296183]; CCDC57 (IntAct/BioGRID) [PMID 32296183]; CCHCR1 (IntAct/BioGRID) [PMID 32296183]; CCND1 (BioGRID) [PMID 21654808]; CDC37 (IntAct/BioGRID) [PMID 32296183]; CDC7 (IntAct/BioGRID) [PMID 32296183]; CDK18 (IntAct) [PMID 32296183]; CDK4 (IntAct/BioGRID) [PMID 32296183]; CDKN1A (IntAct/BioGRID) [PMID 25416956]; CDKN2D (IntAct/BioGRID) [PMID 21516116, 25416956, 31515488]; CFAP206 (IntAct/BioGRID) [PMID 32296183]; CHCHD2 (IntAct/BioGRID) [PMID 25416956, 31515488]; CHD3 (BioGRID/HPRD) [PMID 10204490, 30760870, 35583604]; CHD4 (BioGRID) [PMID 12015313, 30760870, 35583604]; CKS1B (IntAct/BioGRID) [PMID 32296183].
IKZF3 interacts with CLCNKA (IntAct/BioGRID) [PMID 32296183]; CORO1A (BioGRID) [PMID 35583604]; CPNE7 (IntAct) [PMID 32296183]; CPSF1 (BioGRID) [PMID 35583604]; CRBN (IntAct/DIP/BioGRID) [PMID 24292623, 24292625, 24328678, 26990986, 27294876, 30042095]; CRK (IntAct/BioGRID) [PMID 27107012]; CRYBA4 (IntAct/BioGRID) [PMID 25910212]; CTBP1 (HPRD) [PMID 10766745]; CTBP2 (IntAct) [PMID 32296183]; CTSD (BioGRID) [PMID 35583604]; CUL4A (DIP/BioGRID) [PMID 24292623, 27294876]; DCD (BioGRID) [PMID 35583604]; DDB1 (DIP) [PMID 24292623]; DDX17 (BioGRID) [PMID 35583604]; DDX21 (BioGRID) [PMID 35583604]; DDX41 (BioGRID) [PMID 35583604]; DDX5 (BioGRID) [PMID 35583604]; DGCR6 (BioGRID) [PMID 24722188]; DHX9 (BioGRID) [PMID 35583604]; DTX2 (IntAct/BioGRID) [PMID 32296183]; EEF1A1 (BioGRID) [PMID 35583604]; EEF1D (BioGRID) [PMID 35583604]; EEF1G (BioGRID) [PMID 35583604]; EFHC1 (IntAct/BioGRID) [PMID 25416956, 25910212, 31515488, 32296183]; EFTUD2 (BioGRID) [PMID 35583604].
IKZF3 interacts with EGLN3 (IntAct/BioGRID) [PMID 32296183]; EHHADH (IntAct) [PMID 32296183]; ELOB (BioGRID) [PMID 35583604]; EMC2 (IntAct/BioGRID) [PMID 25416956]; ENKD1 (IntAct/BioGRID) [PMID 32296183]; ENO1 (BioGRID) [PMID 35583604]; EPHB6 (IntAct) [PMID 32296183]; ESS2 (IntAct/BioGRID) [PMID 26186194, 28514442, 33961781]; EXOC8 (IntAct/BioGRID) [PMID 25416956, 31515488, 32296183]; EXOSC5 (IntAct/BioGRID) [PMID 25416956, 31515488, 32296183]; FAM124B (IntAct/BioGRID) [PMID 32296183]; FAM50B (IntAct) [PMID 32296183]; FANCG (IntAct/BioGRID) [PMID 27107012]; FANCL (IntAct/BioGRID) [PMID 25416956]; FARS2 (IntAct/BioGRID) [PMID 25416956, 32296183]; FBF1 (IntAct/BioGRID) [PMID 25416956]; FBL (BioGRID) [PMID 35583604]; FHL3 (IntAct/BioGRID) [PMID 27107012]; FOXP3 (IntAct/BioGRID) [PMID 20676092]; FRS3 (IntAct/BioGRID) [PMID 32296183]; FUBP1 (BioGRID) [PMID 35583604]; GAPDH (BioGRID) [PMID 35583604]; GATA2 (IntAct/BioGRID) [PMID 35140242]; GATAD2A (BioGRID) [PMID 35583604]; GATAD2B (IntAct/BioGRID) [PMID 28514442].
IKZF3 interacts with GEM (IntAct/BioGRID) [PMID 25416956, 32296183]; GID4 (BioGRID) [PMID 26186194]; GOLGA2 (IntAct/BioGRID) [PMID 27107012]; GOLGA6A (IntAct/BioGRID) [PMID 32296183]; GRAP2 (IntAct/BioGRID) [PMID 27107012]; GRB2 (IntAct/BioGRID) [PMID 25416956, 27107012, 32296183]; H1-2 (BioGRID) [PMID 35583604]; H1-3 (BioGRID) [PMID 35583604]; H1-4 (BioGRID) [PMID 35583604]; H1-5 (BioGRID) [PMID 35583604]; HDAC1 (BioGRID/HPRD) [PMID 10357820, 30760870, 35583604]; HDAC2 (BioGRID) [PMID 12015313, 30760870, 35583604]; HDAC4 (BioGRID) [PMID 12015313]; HDAC5 (BioGRID) [PMID 12015313]; HDAC7 (BioGRID) [PMID 12015313]; HMGA1 (BioGRID) [PMID 35583604]; HMGB1 (BioGRID) [PMID 35583604]; HMGN2 (BioGRID) [PMID 35583604]; HNRNPA1 (BioGRID) [PMID 35583604]; HNRNPA2B1 (BioGRID) [PMID 35583604]; HNRNPA3 (BioGRID) [PMID 35583604]; HNRNPF (IntAct/BioGRID) [PMID 25416956]; HNRNPK (BioGRID) [PMID 35583604]; HNRNPL (BioGRID) [PMID 35583604]; HNRNPLL (BioGRID) [PMID 26871637].
IKZF3 interacts with HNRNPM (BioGRID) [PMID 35583604]; HNRNPU (BioGRID) [PMID 35583604]; HOXC8 (IntAct/BioGRID) [PMID 32296183]; HRAS (BioGRID/HPRD) [PMID 10369681]; HSP90AA1 (BioGRID) [PMID 35583604]; HSPA5 (BioGRID) [PMID 35583604]; HSPA8 (BioGRID) [PMID 35583604]; HSPA9 (BioGRID) [PMID 35583604]; HSPB7 (IntAct) [PMID 32296183]; HSPD1 (BioGRID) [PMID 35583604]; IKZF1 (IntAct/DIP/BioGRID/HPRD) [PMID 9155026, 10204490, 10357820, 10766745, 24292623, 26823144 and 3 more]; IKZF2 (BioGRID) [PMID 9560339, 35583604]; IKZF4 (IntAct/BioGRID/HPRD) [PMID 10978333, 26186194, 28514442, 33961781]; IKZF5 (IntAct/BioGRID/HPRD) [PMID 10978333, 25416956, 28514442, 33961781]; ILF2 (BioGRID) [PMID 35583604]; ILF3 (BioGRID) [PMID 35583604]; ING5 (IntAct/BioGRID) [PMID 25416956]; KANK2 (IntAct/BioGRID) [PMID 32296183]; KAT5 (IntAct/BioGRID) [PMID 25416956, 32296183]; KDM1A (BioGRID) [PMID 35583604]; KHDRBS1 (BioGRID) [PMID 35583604]; KHSRP (BioGRID) [PMID 35583604]; KIF9 (IntAct/BioGRID) [PMID 32296183]; KIFC3 (IntAct/BioGRID) [PMID 32296183]; KLF16 (IntAct/BioGRID) [PMID 35140242].
IKZF3 interacts with KLHL38 (IntAct/BioGRID) [PMID 32296183]; KPNA2 (BioGRID) [PMID 35583604]; KRT19 (IntAct/BioGRID) [PMID 25416956]; KRT77 (BioGRID) [PMID 35583604]; KRT85 (BioGRID) [PMID 35583604]; LDHA (BioGRID) [PMID 35583604]; LDOC1 (IntAct/BioGRID) [PMID 21516116]; LENG1 (IntAct/BioGRID) [PMID 32296183]; LGALS14 (IntAct/BioGRID) [PMID 25416956, 31515488, 32296183]; LMO1 (IntAct/BioGRID) [PMID 25416956, 31515488]; LMO2 (IntAct/BioGRID) [PMID 25416956, 32296183]; LMO4 (IntAct/BioGRID) [PMID 32296183]; LNX1 (IntAct/BioGRID) [PMID 32296183]; LONRF1 (IntAct/BioGRID) [PMID 32296183]; MAD1L1 (BioGRID) [PMID 26186194]; MAD2L2 (IntAct/BioGRID) [PMID 32296183]; MAGOHB (IntAct/BioGRID) [PMID 21516116, 25416956, 32296183]; MBD2 (BioGRID) [PMID 30760870, 35583604]; MBD3 (BioGRID) [PMID 30760870]; MCM7 (IntAct/BioGRID) [PMID 27107012]; MCRS1 (IntAct/BioGRID) [PMID 32296183]; MID2 (IntAct/BioGRID) [PMID 32296183]; MIPOL1 (IntAct) [PMID 32296183]; MISP (IntAct/BioGRID) [PMID 32296183]; MKI67 (BioGRID) [PMID 35583604].
IKZF3 interacts with MKRN3 (IntAct/BioGRID) [PMID 32296183]; MORN3 (IntAct/BioGRID) [PMID 25416956, 31515488, 32296183]; MRPL28 (IntAct/BioGRID) [PMID 25416956]; MRPL53 (IntAct/BioGRID) [PMID 25416956]; MTA1 (BioGRID) [PMID 30760870, 35583604]; MTA2 (BioGRID) [PMID 35583604]; MYO15B (BioGRID) [PMID 32296183]; NATD1 (IntAct/BioGRID) [PMID 21516116, 25416956]; NCL (BioGRID) [PMID 35583604]; NEK6 (IntAct/BioGRID) [PMID 25416956, 29892012, 31515488, 32296183]; NFKBID (IntAct/BioGRID) [PMID 32296183]; NHP2 (BioGRID) [PMID 35583604]; NME7 (IntAct/BioGRID) [PMID 32296183]; NOLC1 (BioGRID) [PMID 35583604]; NONO (BioGRID) [PMID 35583604]; NOS3 (IntAct/BioGRID) [PMID 32296183]; NOTCH1 (IntAct/BioGRID) [PMID 23022380]; NPM1 (BioGRID) [PMID 35583604]; NTAQ1 (IntAct/BioGRID) [PMID 27107012]; NUDT16L1 (IntAct/BioGRID) [PMID 32296183]; NUDT21 (BioGRID) [PMID 35583604]; NXT2 (IntAct/BioGRID) [PMID 32296183]; OAZ3 (IntAct/BioGRID) [PMID 25416956]; OSGIN1 (IntAct/BioGRID) [PMID 25416956, 31515488]; PARP1 (BioGRID) [PMID 35583604].
IKZF3 interacts with PAX6 (IntAct/BioGRID) [PMID 35140242]; PAX7 (IntAct/BioGRID) [PMID 35140242]; PCID2 (IntAct/BioGRID) [PMID 25416956]; PDZD4 (IntAct/BioGRID) [PMID 32296183]; PFDN5 (IntAct/BioGRID) [PMID 25416956, 31515488, 32296183]; PIK3R1 (IntAct/BioGRID) [PMID 27107012]; PIK3R2 (IntAct/BioGRID) [PMID 25416956, 31515488]; PIN1 (IntAct/BioGRID) [PMID 25416956, 32296183]; PKM (BioGRID) [PMID 35583604]; PKN1 (IntAct) [PMID 32296183]; POLM (IntAct/BioGRID) [PMID 25416956]; POLR1C (IntAct/BioGRID) [PMID 25416956, 27107012, 31515488, 32296183]; PPIA (BioGRID) [PMID 35583604]; PPP1CA (BioGRID) [PMID 35583604]; PPP1R16B (IntAct/BioGRID) [PMID 25416956, 27107012, 31515488]; PPP1R18 (IntAct/BioGRID) [PMID 32296183]; PPP2R5A (BioGRID) [PMID 35583604]; PRDM1 (BioGRID) [PMID 26823144]; PRDX1 (BioGRID) [PMID 35583604]; PRKAA1 (IntAct/BioGRID) [PMID 25416956]; PRKAA2 (IntAct/BioGRID) [PMID 32296183]; PRKAB2 (IntAct/BioGRID) [PMID 21516116, 24722188, 25416956, 27107012, 31515488, 32296183]; PRPF18 (IntAct) [PMID 32296183]; PRPF19 (BioGRID) [PMID 35583604]; PSIP1 (BioGRID) [PMID 35583604].
IKZF3 interacts with PSMA1 (IntAct/BioGRID) [PMID 25416956]; PSMF1 (IntAct/BioGRID) [PMID 27107012]; PTBP1 (BioGRID) [PMID 35583604]; PTK6 (IntAct) [PMID 32296183]; RAD51D (IntAct/BioGRID) [PMID 25416956, 25910212, 30886144, 31515488, 32296183]; RARA (BioGRID) [PMID 35583604]; RBBP4 (BioGRID) [PMID 30760870, 35583604]; RBBP7 (BioGRID) [PMID 30760870, 35583604]; RBBP8 (HPRD) [PMID 12015313]; RBM25 (BioGRID) [PMID 35583604]; RBMX (BioGRID) [PMID 35583604]; RCOR3 (IntAct/BioGRID) [PMID 21516116, 25416956]; REL (IntAct) [PMID 30886144]; RHOA (IntAct/BioGRID) [PMID 25416956]; RNF6 (BioGRID) [PMID 26871637]; RPL12 (BioGRID) [PMID 35583604]; RPL13 (BioGRID) [PMID 35583604]; RPL23 (BioGRID) [PMID 35583604]; RPL23A (BioGRID) [PMID 35583604]; RPL24 (BioGRID) [PMID 35583604]; RPL28 (BioGRID) [PMID 35583604]; RPL36A (BioGRID) [PMID 35583604]; RPL5 (BioGRID) [PMID 35583604]; RPLP2 (BioGRID) [PMID 35583604]; RPS11 (BioGRID) [PMID 35583604].
IKZF3 interacts with RPS14 (BioGRID) [PMID 35583604]; RPS2 (BioGRID) [PMID 35583604]; RPS24 (BioGRID) [PMID 35583604]; RPS25 (BioGRID) [PMID 35583604]; RPS7 (BioGRID) [PMID 35583604]; RUNX1 (BioGRID) [PMID 30760870]; RUNX3 (BioGRID) [PMID 30760870]; RUVBL1 (BioGRID) [PMID 35583604]; RUVBL2 (BioGRID) [PMID 35583604]; SAP18 (BioGRID) [PMID 35583604]; SCNM1 (IntAct/BioGRID) [PMID 30886144, 32296183]; SEPTIN9 (BioGRID) [PMID 35583604]; SETMAR (IntAct/BioGRID) [PMID 26186194, 28514442, 33961781]; SFPQ (BioGRID) [PMID 35583604]; SIN3A (BioGRID/HPRD) [PMID 10357820, 12015313]; SIN3B (BioGRID/HPRD) [PMID 10357820, 12015313]; SLC25A5 (BioGRID) [PMID 35583604]; SMARCB1 (IntAct/BioGRID) [PMID 27229929]; SMARCC1 (BioGRID) [PMID 35583604]; SMARCD1 (IntAct/BioGRID) [PMID 32296183]; SMARCD2 (BioGRID) [PMID 30760870, 35583604]; SNRPB (BioGRID) [PMID 35583604]; SNRPD2 (BioGRID) [PMID 35583604]; SNRPE (BioGRID) [PMID 35583604]; SPG21 (IntAct/BioGRID) [PMID 25416956, 32296183].
IKZF3 interacts with STAMBPL1 (IntAct/BioGRID) [PMID 25416956]; STK16 (IntAct/BioGRID) [PMID 25416956]; STK26 (IntAct/BioGRID) [PMID 21516116]; STX11 (IntAct/BioGRID) [PMID 25416956]; SUMO1 (BioGRID) [PMID 21516116]; SYNCRIP (BioGRID) [PMID 35583604]; TAF4 (BioGRID) [PMID 35583604]; TAF5 (BioGRID) [PMID 35583604]; TAF6 (BioGRID) [PMID 35583604]; TAF9 (BioGRID) [PMID 35583604]; TBC1D22B (IntAct/BioGRID) [PMID 25416956, 29892012, 31515488, 32296183]; TBL1XR1 (BioGRID) [PMID 35583604]; TCAF1 (IntAct/BioGRID) [PMID 21516116, 25416956, 31515488, 32296183]; TCAP (IntAct/BioGRID) [PMID 32296183]; TCEANC (IntAct/BioGRID) [PMID 32296183]; TCHP (IntAct/BioGRID) [PMID 32296183]; TEKT3 (IntAct/BioGRID) [PMID 32296183]; TEKT4 (IntAct/BioGRID) [PMID 21516116, 25416956, 32296183]; TFAP2D (IntAct/BioGRID) [PMID 32296183]; TLE5 (IntAct/BioGRID) [PMID 25416956, 27107012, 32296183]; TOP1 (BioGRID) [PMID 35583604]; TRAPPC6A (IntAct/BioGRID) [PMID 25416956, 32296183]; TRIM21 (BioGRID) [PMID 35583604]; TRIM25 (BioGRID) [PMID 29117863]; TRIM28 (BioGRID) [PMID 35583604].
IKZF3 interacts with TRIM42 (IntAct/BioGRID) [PMID 25416956]; TSEN15 (IntAct/BioGRID) [PMID 32296183]; TSGA10IP (IntAct/BioGRID) [PMID 32296183]; TSSK3 (IntAct/BioGRID) [PMID 25416956, 32296183]; TSTD2 (IntAct/BioGRID) [PMID 25416956, 26871637, 31515488, 32296183]; TUBB4B (BioGRID) [PMID 35583604]; UBC (BioGRID) [PMID 24328678]; UBE2I (IntAct/BioGRID/HPRD) [PMID 16189514, 21516116]; USP2 (IntAct/BioGRID) [PMID 32296183]; VBP1 (IntAct/BioGRID) [PMID 32296183]; XK (BioGRID) [PMID 35583604]; XRCC6 (BioGRID) [PMID 35583604]; YES1 (IntAct/BioGRID) [PMID 32296183]; ZGPAT (IntAct/BioGRID) [PMID 25416956, 26871637]; ZMYM2 (IntAct/BioGRID) [PMID 32296183]; ZNF417 (IntAct) [PMID 30886144, 32296183]; ZNF587 (IntAct/BioGRID) [PMID 32296183]; ZNF76 (IntAct/BioGRID) [PMID 32296183].